# Type 2 diabetes nephropathy

Organism: Homo sapiens
Source: Harmonizome dataset GWAS Catalog SNP-Phenotype Associations
Set type: phenotype
Association: gene-phenotype associations by manual GWAS curation
Measurement: genetic association by data aggregation from genome-wide association and other genetic association studies

Diabetic nephropathy is a progressive kidney disease caused by angiopathy of capillaries in the kidney glomeruli. In type 2 diabetes hyperglycaemia starts after the forties, usually when the kidneys have already suffered the long-term consequences of ageing and of other recognized promoters of chronic renal injury such as arterial hypertension, obesity, dyslipidaemia, and smoking. (Experimental Factor Ontology, EFO_0004997)

Genes (3):
SASH1 LIMK2 ELMO1

Link: https://www.ebi.ac.uk/gwas/search?query=Type 2 diabetes nephropathy
